Curated Gene Ontology annotations of one organism
Evidence codes: ISS sequence or structural similarity

defense response to Gram-negative bacterium (biological process, GO:0050829)
- H6 (Non-histone chromosomal protein H6): involved in, ISS

defense response to Gram-positive bacterium (biological process, GO:0050830)
- H6: involved in, ISS

Organism: Lepeophtheirus salmonis
